Organism: Caenorhabditis elegans
Source: WormBase anatomy annotations

Genes expressed here (53):
- ace-2 (Carboxylic ester hydrolase): WBPaper00006040
- apl-1 (Amyloid-beta-like protein): WBPaper00037623
- bli-1 (Cuticle collagen bli-1): WBPaper00066976
- cdc-42 (Cell division control protein 42 homolog): WBPaper00053971
- cdh-3 (Cadherin-3): WBPaper00002636 | enriched, WBPaper00065841
- ceh-41 (Homeobox domain-containing protein): WBPaper00040986
- ceh-88 (Homeobox domain-containing protein): WBPaper00029055
- cki-1 (Cyclin-dependent kinase inhibitor 1): WBPaper00029059
- cpz-1 (Cathepsin Z-1): uncertain, WBPaper00006379
- cri-2 (Putative metalloproteinase inhibitor tag-225): WBPaper00031003
- cut-6 (Cuticlin-6): WBPaper00006072
- daf-3 (Smad protein daf-3): WBPaper00002915
- daf-4 (Cell surface receptor daf-4;Serine/threonine-protein kinase receptor;receptor protein serine/threonine kinase): WBPaper00002915; WBPaper00038232
- dmd-3 (Doublesex- and mab-3-related transcription factor dmd-3): WBPaper00031953
- elt-3 (Transcription factor elt-3): WBPaper00003515
- glb-1 (Globin-like protein): enriched, WBPaper00065841 | uncertain, WBPaper00032254
- grl-26 (Ground-like domain-containing protein): WBPaper00066976
- hcp-3 (Histone H3-like centromeric protein hcp-3): uncertain, WBPaper00005281
- hpl-1 (Chromobox protein homolog hpl-1): WBPaper00028349
- inx-11 (Innexin;Innexin-11): WBPaper00005286
- itr-1 (Inositol 1,4,5-trisphosphate receptor itr-1): WBPaper00003693 | enriched, WBPaper00065841
- lin-29 (C2H2-type domain-containing protein;Zinc finger transcription factor lin-29): WBPaper00002521
- lin-44 (Abnormal cell lineage protein 44): WBPaper00002293; WBPaper00028436; WBPaper00038522; 1 more | enriched, WBPaper00065841
- lon-2 (LONg): uncertain, WBPaper00029002
- lon-3 (Cuticle collagen lon-3): WBPaper00005272
- mab-23 (DM domain-containing protein mab-23): WBPaper00005463
- mfb-1 (F-box domain-containing protein): WBPaper00024548
- mir-57 (ncRNA): WBPaper00032329; WBPaper00037133
- mlt-10 (Molting protein mlt-10): WBPaper00026763; WBPaper00036066
- mlt-8 (uncharacterized protein): WBPaper00026763 | enriched, WBPaper00065841
- nas-33 (Zinc metalloproteinase nas-33): WBPaper00035910
- nas-36 (Zinc metalloproteinase nas-36): WBPaper00024242
- nas-37 (Zinc metalloproteinase nas-37): WBPaper00024242
- nas-7 (Zinc metalloproteinase nas-7): enriched, WBPaper00065841 | uncertain, WBPaper00035910
- ndg-4 (Nose resistant-to-fluoxetine protein N-terminal domain-containing protein): uncertain, WBPaper00003655
- nhr-206 (Nuclear receptor): WBPaper00036257
- nhr-208 (Nuclear Hormone Receptor family): WBPaper00036257
- nhr-25 (Nuclear hormone receptor family member nhr-25): WBPaper00038232 | enriched, WBPaper00065841 | uncertain, WBPaper00004124
- nhr-41 (Nuclear Hormone Receptor family;Nuclear hormone receptor E75;Nuclear receptor): WBPaper00006412
- nrf-6 (Nose resistant to fluoxetine protein 6): uncertain, WBPaper00003655
- peb-1 (FLYWCH-type zinc finger-containing protein peb-1): WBPaper00004526
- php-3 (Homeobox protein php-3): uncertain, WBPaper00038232
- qua-1 (Protein qua-1): WBPaper00026763; WBPaper00027129 | enriched, WBPaper00065841
- rncs-1 (ncRNA): WBPaper00032126
- smf-3 (NRAMP-like transporter smf-3): WBPaper00035485
- smoc-1 (Thyroglobulin type-1 domain-containing protein): WBPaper00055882
- sur-5 (Acetoacetyl-CoA synthetase): WBPaper00003142
- ten-1 (EGF-like domain-containing protein;Teneurin-1;Tox-GHH domain-containing protein): WBPaper00025239
- unc-115 (Actin-binding lim zn-finger protein limatin involved in axon guidance): uncertain, WBPaper00003196
- unc-73 (CRAL-TRIO domain-containing protein;DH domain-containing protein;Rho guanine nucleotide exchange factor 26;Triple functional domain protein): WBPaper00003027
- vab-7 (Homeobox protein vab-7): WBPaper00005153
- vha-17 (V-type proton ATPase subunit e): WBPaper00026591
- Y18D10A.23 (Amino acid transporter transmembrane domain-containing protein): uncertain, WBPaper00005281

Genes expressed here: WBPaper00032329 (22):
let-7, lin-4, mir-230, mir-231, mir-235, mir-237, mir-238, mir-241, mir-245, mir-35, mir-359, mir-41, mir-42, mir-44, mir-46, mir-47, mir-53, mir-71, mir-785, mir-788, mir-79, mir-84

Genes expressed here: WBPaper00005281 (5):
btbd-10 H10E21.1 nud-2 R09A8.5 tmem-184

Genes expressed here: WBPaper00038232 (4):
arl-1 sys-1 sma-3 vav-1

Genes expressed here: WBPaper00038232 | enriched, WBPaper00065841 (5):
- blmp-1 (B lymphocyte-induced maturation protein 1 homolog)
- abcx-1 (ABC transporter family G domain-containing protein)
- inx-12 (Innexin-12)
- inx-13 (Innexin)
- nob-1 (Homeobox protein nob-1)

Genes expressed here: enriched, WBPaper00065841 (499):
aagr-4, abch-1, abu-12, abu-13, AC3.5, acdh-2, acn-1, acp-6, acs-3, adt-2, adt-3, agmo-1, amdh-1, anr-29, aqp-2, atf-2, atf-8, B0034.1, B0222.5, B0361.9, B0393.5, B0403.5, B0410.3, B0507.6, bed-3,
best-1, best-14, best-17, best-22, best-24, brp-1, bus-10, bus-24, C01A2.2, C01B10.11, C01C10.2, C01H6.4, C02B8.12, C02F5.14, C04F12.16, C05C8.7, C05D9.4, C06E7.4, C06G1.1, C07A9.12, C07E3.10, C08G9.2, C09F5.1, C11E4.7, C11H1.5,
C11H1.9, C14B9.3, C15F1.2, C16B8.2, C16B8.3, C16E9.1, C17G10.7, C18D11.1, C18D11.6, C23H4.8, C25E10.5, C26B9.3, C27A7.5, C30F12.5, C30G12.4, C34C12.6, C34D1.4, C35A11.2, C36B7.5, C39E9.7, C39E9.8, C45G9.12, C49H3.16, C50F4.8, C52G5.2,
C54E10.11, cdh-9, ceh-30, ceh-37, ceh-43, ceh-6, cest-24, che-14, clc-6, clec-1, clec-139, cnc-1, cnc-10, cnc-8, col-105, col-109, col-111, col-113, col-118, col-120, col-125, col-13, col-14, col-150, col-154,
col-155, col-166, col-173, col-174, col-177, col-186, col-3, col-33, col-34, col-48, col-61, col-68, col-69, col-89, col-97, cpg-22, cpg-23, cpn-2, crim-1, ctg-1, cut-4, cuti-1, cutl-17, cutl-20, cutl-21,
cutl-24, cutl-28, cutl-29, cutl-4, cutl-8, cutl-9, cyp-13A2, cyp-34A1, cyp-42A1, cysl-3, D1022.5, D2023.1, D2030.12, daam-1, daf-6, dbd-14, dbd-15, dbd-17, dbd-19, dbd-5, dbd-7, dbd-8, dbd-9, dcar-1, dex-1,
dhs-16, dhs-23, dhs-5, dkf-1, dpy-13, dpy-31, dpy-6, dsl-7, dyf-4, E04F6.8, eat-20, egl-20, egl-5, elf-1, epic-1, epic-2, epic-3, F01D5.6, F08G2.8, F09A5.2, F09E10.1, F10D11.6, F13B6.1, F13D11.4, F13D12.3,
F14F9.8, F15B9.11, F17H10.2, F18E9.4, F21A3.3, F21G4.1, F26D2.3, F26F12.5, F28H7.8, F29G6.1, F32D8.7, F33A8.7, F33D11.16, F33D4.6, F35C11.6, F35H8.2, F36H1.11, F37C4.6, F39D8.3, F41C3.11, F41D9.2, F43C9.2, F43G6.4, F44A2.3, F44E2.4,
F44F4.3, F45D3.3, F45D3.4, F45E4.5, F46C3.6, F46G11.2, F47B10.5, F47E1.2, F48C5.2, F52E1.5, F53A9.6, F53A9.7, F53A9.8, F53B3.5, F53B3.6, F53E10.1, F53H4.3, F55B11.4, F55H12.3, F55H12.4, F56B3.2, F56D3.1, F56F3.7, F57F5.3, F57G12.2,
F58E6.13, F58H1.5, F59E11.6, F59E11.7, F59F5.7, fasn-1, fbn-1, fkb-7, flp-2, fmo-4, fshr-1, gad-3, gmap-2, gpx-5, gpx-6, grd-12, grd-16, grdn-1, grh-1, grl-12, grl-18, grl-4, gst-19, gst-21, gst-30,
gst-35, H03E18.1, H10E21.4, H13N06.2, H14N18.4, haly-1, ham-1, hhat-1, hil-7, hlh-14, hpo-36, hst-3.2, idpp-14, ifa-1, ifb-1, ifbp-1, igcm-1, ins-13, irld-6, irx-1, jud-4, K01A2.5, K02G10.15, K03H9.3, K04G2.7,
K08E5.5, K09E2.3, K09H9.5, K09H9.8, K11G9.5, K12G11.6, kin-15, klf-3, lbp-1, lec-6, lec-8, let-4, let-522, let-653, let-805, lfe-2, lgc-21, lgc-27, lin-26, lin-42, lin-46, lipl-6, lips-10, lips-3, lips-7,
lips-9, lon-1, lon-8, lpr-1, lpr-3, lpr-4, lpr-5, lpr-6, lrp-1, ltd-1, M03A8.3, M03E7.2, M03F4.6, mab-3, mab-7, mam-5, mam-8, mboa-1, mec-5, mig-14, mlt-9, mltn-13, mua-3, mua-6, mup-4,
nas-13, nas-30, nex-3, nhr-50, nhr-55, nhr-57, nhr-87, nipi-4, nlp-27, nlp-28, nlp-29, nlp-34, noah-1, noah-2, npax-3, nspg-1, nssp-16, nsy-4, nxnr-1, oac-29, oac-46, obr-1, pah-1, pal-1, pana-1,
paqr-3, pat-12, pepm-1, pept-2, pept-3, phlp-2, piki-1, pqn-35, pqn-37, ptr-1, ptr-10, ptr-11, ptr-14, ptr-15, ptr-16, ptr-17, ptr-18, ptr-2, ptr-20, ptr-23, ptr-3, ptr-4, ptr-6, ptr-8, pugs-11,
pugs-4, pugs-8, R02E4.3, R02F11.9, R03H10.1, R03H10.2, R05G9R.1, R06A10.1, R07E5.4, R08A2.5, R102.11, R11D1.13, ram-5, rdy-2, rhr-1, rhy-1, rig-4, rips-1, scav-2, sem-2, skpo-3, slc-17.9, sma-1, snf-12, snf-3,
spi-1, spig-12, spig-16, spig-17, spin-1, spp-13, sqt-3, srlf-1, srr-1, sru-27, sssh-1, sta-2, suro-1, T01B10.5, T01B6.1, T01D3.3, T04C12.11, T05A7.7, T06D8.10, T08B1.4, T13C2.2, T14A8.2, T16G1.2, T17H7.7, T19A5.3,
T19B10.2, T20F5.4, T25G12.11, T25G12.3, tir-1, tth-1, ttr-20, twk-1, twk-22, twk-47, twk-5, txdc-12.1, tyr-6, ugt-55, uroc-1, vab-23, vab-9, W02F12.2, W02F12.8, W03F9.11, W04C9.8, W06A11.1, W09G12.10, wrt-6, Y105C5A.8,
Y105E8A.13, Y106G6E.1, Y106G6E.3, Y110A7A.15, Y110A7A.21, Y15E3A.4, Y18H1A.9, Y22D7AL.6, Y26E6A.3, Y32G9B.1, Y37A1A.3, Y38H6A.5, Y40B10A.9, Y43C5A.3, Y45F10D.14, Y46G5A.29, Y46H3A.4, Y46H3C.5, Y46H3C.7, Y47D3A.32, Y47D7A.11, Y47G6A.21, Y48G8AL.12, Y48G8AL.16, Y4C6B.2,
Y52B11A.8, Y53F4B.27, Y54F10AM.6, Y55B1BL.1, Y57G11A.4, Y57G11C.31, Y58A7A.2, Y59E9AL.4, Y65A5A.1, Y71G12B.25, Y73B6BL.44, Y7A9A.79, ZC443.1, ZC449.5, zipt-2.2, ZK154.1, ZK353.2, ZK669.3, ZK795.6, ZK84.1, ZK930.2, zmp-5, ztf-16, ztf-30

Structure: hyp11
Tail dorsal hypodermis
Identifier: WBbt:0004377
Parent terms: is a hypodermal cell; part of tail hypodermis
